Set: MYC (part 1 of 3)
Species: Homo sapiens
Database: Harmonizome dataset ChEA Transcription Factor Targets
Description: v-myc avian myelocytomatosis viral oncogene homolog. The protein encoded by this gene is a multifunctional, nuclear phosphoprotein that plays a role in cell cycle progression, apoptosis and cellular transformation. It functions as a transcription factor that regulates transcription of specific target genes. Mutations, overexpression, rearrangement and translocation of this gene have been associated with a variety of hematopoietic tumors, leukemias and lymphomas, including Burkitt lymphoma. There is evidence to show that alternative translation initiations from an upstream, in-frame non-AUG (CUG) and a downstream AUG start site result in the production of two isoforms with distinct N-termini. The synthesis of non-AUG initiated protein is suppressed in Burkitt's lymphomas, suggesting its importance in the normal function of this gene. [provided by RefSeq, Jul 2008] (NCBI Entrez Gene Database, 4609)
Link: http://www.ncbi.nlm.nih.gov/gene/4609
Set type: transcription factor
Association: target gene-transcription factor associations from low-throughput or high-throughput transcription factor functional studies
Measurement: association by data aggregation

Genes (8482):
AAAS, AACS, AADAT, AAK1, AAMP, AARD, AARS1, AARSD1, AASDH, AASDHPPT, AATF, ABCA5, ABCA7, ABCB10, ABCB5, ABCB6, ABCB8, ABCC1, ABCC10, ABCC4, ABCC5, ABCC8, ABCE1, ABCF1, ABCF2,
ABCF3, ABCG2, ABCG8, ABHD10, ABHD11, ABHD14A, ABHD14B, ABHD16A, ABHD16B, ABHD17B, ABHD17C, ABHD18, ABHD2, ABHD4, ABHD5, ABHD6, ABHD8, ABI1, ABI2, ABI3, ABL1, ABL2, ABLIM1, ABR, ABRA,
ABRAXAS1, ABRAXAS2, ABT1, ABTB1, ABTB3, ACACB, ACAD10, ACAD8, ACAD9, ACADL, ACADM, ACAP1, ACAP3, ACAT1, ACAT2, ACBD4, ACBD5, ACBD6, ACCS, ACCSL, ACER1, ACIN1, ACKR3, ACLY, ACO1,
ACO2, ACOT1, ACOT13, ACOT7, ACOT8, ACOX2, ACOX3, ACP1, ACP4, ACP5, ACP6, ACRBP, ACSF3, ACSL1, ACSL3, ACSL5, ACSM2A, ACTB, ACTG1, ACTL6A, ACTL8, ACTN1, ACTN3, ACTR1B, ACTR2,
ACTR3, ACTR3B, ACTR6, ACTRT2, ACTRT3, ACVR1C, ACVR2A, ACVR2B, ACY1, ACY3, ACYP2, ADA, ADAM12, ADAM15, ADAM17, ADAM18, ADAM1B, ADAM2, ADAM23, ADAM29, ADAM8, ADAM9, ADAMTS1, ADAMTS10, ADAMTS13,
ADAMTS16, ADAMTS17, ADAMTS19, ADAMTS2, ADAMTS20, ADAMTS4, ADAMTS5, ADAMTS7, ADAMTS8, ADAMTSL1, ADAP1, ADAP2, ADAR, ADAT1, ADAT2, ADCY3, ADCY4, ADCY5, ADCY7, ADCY8, ADCY9, ADD1, ADD2, ADD3, ADGRA2,
ADGRB1, ADGRB2, ADGRB3, ADGRE5, ADGRF1, ADGRG5, ADGRG7, ADGRL1, ADGRL2, ADGRL3, ADH1A, ADH5, ADHFE1, ADI1, ADIPOR1, ADIPOR2, ADISSP, ADK, ADM, ADM2, ADNP, ADO, ADORA1, ADORA2A, ADORA2B,
ADPGK, ADPRM, ADPRS, ADRA1A, ADRA1B, ADRB2, ADRB3, ADRM1, ADSL, ADSS2, AEBP2, AEN, AFAP1, AFF2, AFF3, AFF4, AFG1L, AFG2A, AFG2B, AFG3L1P, AFG3L2, AFM, AFMID, AFTPH, AGA,
AGAP3, AGBL3, AGBL5, AGER, AGFG1, AGK, AGL, AGO2, AGO3, AGPAT1, AGPAT2, AGPAT4, AGPAT4-IT1, AGPAT5, AGPS, AGRP, AGTR1, AGTRAP, AHCTF1, AHCY, AHCYL1, AHCYL2, AHI1, AHNAK, AHRR,
AHSA1, AHSG, AICDA, AIFM1, AIFM3, AIMP1, AIMP2, AIP, AIRIM, AJM1, AJUBA, AK1, AK2, AKAP1, AKAP10, AKAP12, AKAP13, AKAP19, AKAP8, AKAP8L, AKAP9, AKIP1, AKIRIN2, AKR1A1, AKR1B1,
AKR1D1, AKT1S1, AKT3, ALAD, ALCAM, ALDH16A1, ALDH18A1, ALDH1L2, ALDH3A2, ALDH3B1, ALDH3B2, ALDH4A1, ALDH6A1, ALDH7A1, ALDH9A1, ALDOA, ALG1, ALG11, ALG13, ALG2, ALG3, ALG5, ALG6, ALG8, ALG9,
ALKBH2, ALKBH4, ALKBH5, ALKBH6, ALKBH7, ALKBH8, ALMS1, ALOX12, ALOX5, ALOX5AP, ALOXE3, ALPI, ALPL, ALS2, ALX3, ALX4, ALYREF, AMBP, AMD1, AMD1P2, AMDHD1, AMER3, AMFR, AMH, AMMECR1L,
AMN, AMPD2, AMPD3, AMT, AMY1A, AMZ1, AMZ2, ANAPC1, ANAPC10, ANAPC11, ANAPC13, ANAPC16, ANAPC2, ANAPC4, ANAPC5, ANAPC7, ANGEL2, ANGPT4, ANGPTL1, ANGPTL2, ANGPTL4, ANGPTL6, ANK1, ANK3, ANKEF1,
ANKFY1, ANKHD1, ANKIB1, ANKLE1, ANKLE2, ANKMY1, ANKMY2, ANKRA2, ANKRD10, ANKRD12, ANKRD13A, ANKRD13B, ANKRD16, ANKRD17, ANKRD20A3P, ANKRD23, ANKRD27, ANKRD28, ANKRD30A, ANKRD30BP2, ANKRD33B, ANKRD37, ANKRD40, ANKRD42, ANKRD49,
ANKRD53, ANKRD55, ANKRD6, ANKRD60, ANKRD61, ANKRD9, ANKS1A, ANKZF1, ANLN, ANO2, ANO5, ANO6, ANP32A, ANP32B, ANP32E, ANPEP, ANTXR1, ANXA10, ANXA11, ANXA4, ANXA7, ANXA8, AOAH, AP1G2, AP1M1,
AP1M2, AP2A1, AP2A2, AP2B1, AP3B1, AP3M1, AP3M2, AP3S1, AP3S2, AP4B1, AP4M1, AP4S1, AP5S1, AP5Z1, APBA3, APBB2, APBB3, APEX1, APOA1, APOA2, APOBEC1, APOBEC2, APOBEC3B, APOBR, APOC1,
APOC2, APOD, APOE, APOH, APOL6, APOM, APP, APPBP2, APPL1, APRT, AQP11, AQP3, AQR, ARAF, ARAP1, ARF1, ARF3, ARF6, ARFGAP1, ARFGAP2, ARFGEF3, ARFIP2, ARFRP1, ARG1, ARGLU1,
ARHGAP1, ARHGAP11A, ARHGAP12, ARHGAP18, ARHGAP22, ARHGAP23, ARHGAP24, ARHGAP25, ARHGAP29, ARHGAP30, ARHGAP31, ARHGAP35, ARHGAP39, ARHGAP44, ARHGAP45, ARHGAP6, ARHGDIA, ARHGDIG, ARHGEF10, ARHGEF10L, ARHGEF11, ARHGEF2, ARHGEF3, ARHGEF39, ARHGEF4,
ARHGEF9, ARID1A, ARID2, ARID3A, ARIH1, ARK2N, ARL10, ARL11, ARL14, ARL14EP, ARL15, ARL2, ARL4C, ARL4D, ARL5B, ARL6IP1, ARL6IP6, ARL8B, ARMC1, ARMC12, ARMC2, ARMC5, ARMC6, ARMC8, ARMC9,
ARMCX3, ARNT, ARPC1B, ARPC3, ARPC4, ARPC5L, ARRB1, ARRB2, ARRDC2, ARRDC3, ARRDC4, ARRDC5, ARSA, ARSB, ARSK, ARV1, ARVP6125, ARX, ASAH2, ASAP3, ASB12, ASB14, ASB15, ASB17, ASB2,
ASB3, ASB4, ASB6, ASB7, ASCL2, ASCL4, ASF1A, ASF1B, ASGR2, ASH2L, ASIC1, ASIC2, ASNS, ASNSD1, ASPDH, ASPHD2, ASPM, ASPNAT, ASPSCR1, ASRGL1, ASS1, ASTN2, ASXL1, ASXL2, ASZ1,
ATAD1, ATAD2, ATAD3A, ATAD5, ATAT1, ATCAY, ATE1, ATF1, ATF2, ATF3, ATF4, ATF5, ATF6B, ATF7, ATF7IP, ATF7IP2, ATG10, ATG101, ATG13, ATG14, ATG16L1, ATG16L2, ATG2A, ATG2B, ATG4C,
ATG5, ATG7, ATG9A, ATG9B, ATIC, ATL1, ATL2, ATL3, ATM, ATOH1, ATOH7, ATOH8, ATOSB, ATOX1, ATP10A, ATP10D, ATP12A, ATP13A1, ATP1A1, ATP1A2, ATP1A3, ATP1B1, ATP1B3, ATP23, ATP2A2,
ATP2B1, ATP2B2, ATP5F1A, ATP5F1B, ATP5F1C, ATP5F1D, ATP5F1E, ATP5IF1, ATP5MC1, ATP5MC2, ATP5MC3, ATP5MF, ATP5MG, ATP5MJ, ATP5MK, ATP5PB, ATP5PF, ATP5PO, ATP6AP1, ATP6V0A4, ATP6V0B, ATP6V0D1, ATP6V0E1, ATP6V0E2, ATP6V1A,
ATP6V1D, ATP6V1E1, ATP6V1F, ATP6V1G1, ATP6V1G2, ATP8A1, ATP9A, ATP9B, ATPAF1, ATPAF2, ATPSCKMT, ATRAID, ATRIP, ATRNL1, ATRX, ATXN10, ATXN2, ATXN2L, ATXN3, ATXN7L2, ATXN7L3B, AUNIP, AUP1, AURKA, AURKB,
AURKC, AUTS2, AVEN, AVPI1, AXIN2, AZIN1, AZIN2, B3GALNT1, B3GALT2, B3GALT4, B3GALT6, B3GAT2, B3GNT1, B3GNT2, B3GNT7, B3GNT8, B4GALNT1, B4GALNT2, B4GALNT3, B4GALNT4, B4GALT1, B4GALT3, B4GALT7, B9D1, BABAM1,
BABAM2, BACH1, BAG1, BAG2, BAG3, BAG4, BAG5, BAG6, BAGE3, BAHCC1, BAIAP2, BAMBI, BANF1, BANK1, BANP, BAP1, BARD1, BARHL2, BARX1, BASP1, BAX, BAZ1A, BAZ1B, BBC3, BBOX1,
BBS5, BBS9, BCAP29, BCAR1, BCAS1, BCAS2, BCAS4, BCAT1, BCAT2, BCCIP, BCDIN3D, BCKDHA, BCKDHB, BCKDK, BCL10, BCL11A, BCL11B, BCL2, BCL2A1, BCL2L1, BCL2L11, BCL2L13, BCL2L2, BCL3, BCL6B,
BCL7A, BCL7B, BCL7C, BCLAF1, BCO1, BCOR, BCS1L, BDNF, BDP1, BEND3, BEND4, BEND5, BEND7, BEST2, BEST4, BET1, BET1L, BEX3, BFAR, BFSP1, BHLHA15, BHLHE22, BHLHE40, BHLHE41, BICD1,
BICD2, BID, BIK, BIRC2, BIRC3, BIRC5, BIRC6, BIVM, BKGD, BLCAP, BLK, BLM, BLMH, BLNK, BLOC1S1, BLOC1S2, BLOC1S3, BLOC1S5, BLOC1S6, BLTP3A, BLTP3B, BLVRA, BLZF1, BMAL1, BMERB1,
BMF, BMI1, BMP1, BMP2, BMP4, BMP7, BMP8B, BMPR2, BMS1, BNC1, BNC2, BNIP1, BNIP3L, BOC, BOD1, BOK, BOLA1, BOLA2, BOLL, BOP1, BORCS5, BORCS6, BORCS7, BPGM, BPI,
BPNT1, BPNT2, BRAP, BRAT1, BRCA1, BRCA2, BRD2, BRD7, BRD8, BRD9, BRDT, BRI3BP, BRICD5, BRINP2, BRINP3, BRIP1, BRIX1, BRK1, BRMS1L, BRPF1, BRSK1, BRWD1, BSCL2, BSND, BST2,
BTBD1, BTBD10, BTBD3, BTBD9, BTF3, BTF3L4, BTG2, BTK, BTN1A1, BTNL2, BTNL3, BTNL9, BTRC, BUB1, BUB1B, BUB3, BUD13, BUD23, BUD31, BYSL, BZW1, BZW2, C10orf88, C10orf90, C11orf24,
C11orf58, C11orf65, C11orf68, C11orf97, C12orf42, C12orf43, C12orf57, C12orf60, C14orf119, C14orf39, C14orf93, C15orf40, C15orf62, C16orf46, C16orf54, C16orf90, C16orf95, C18orf32, C18orf54, C19orf25, C19orf44, C19orf47, C19orf53, C1orf115, C1orf159,
C1orf174, C1orf198, C1orf21, C1orf216, C1orf35, C1orf52, C1orf53, C1orf74, C1orf87, C1QBP, C1QC, C1QTNF8, C1S, C21orf91, C22orf15, C22orf23, C2CD2L, C2CD3, C2CD4A, C2CD4B, C2CD5, C2orf42, C2orf69, C2orf72, C2orf76,
C3orf18, C3orf62, C4orf46, C5, C5orf15, C5orf22, C5orf24, C5orf52, C5orf63, C6orf118, C6orf120, C6orf141, C6orf47, C6orf62, C6orf89, C7orf25, C8orf33, C8orf76, C8orf82, C9orf153, C9orf43, C9orf50, CA11, CA14, CA3,
CA5A, CA5B, CA5BP1, CA9, CAB39, CAB39L, CABIN1, CABLES1, CABP1, CABP5, CABP7, CABS1, CACNA1C, CACNA1H, CACNB1, CACNB2, CACNB4, CACNG3, CACYBP, CAD, CALB2, CALCA, CALCB, CALCOCO1, CALD1,
CALHM4, CALHM6, CALM1, CALM2, CALM3, CALML6, CALR, CALR3, CALU, CAMK1, CAMK1D, CAMK2A, CAMK2B, CAMK2G, CAMKMT, CAMLG, CAMTA1, CAMTA2, CANT1, CANX, CAP1, CAPG, CAPN10, CAPN12, CAPN13,
CAPN3, CAPN5, CAPNS1, CAPRIN1, CAPRIN2, CAPZA1, CAPZA2, CAPZB, CARD10, CARD11, CARD19, CARF, CARM1, CARNMT1, CARS1, CARS2, CASC3, CASD1, CASP2, CASP4, CASP6, CASP7, CASP8AP2, CASP9, CASQ2,
CASTOR1, CATSPER1, CATSPER2, CATSPERG, CATSPERZ, CAV1, CAV3, CAVIN1, CAVIN3, CBARP, CBFA2T3, CBFB, CBLC, CBLL1, CBLN1, CBR1, CBR3, CBX1, CBX2, CBX3, CBX4, CBX5, CBX6, CBX7, CBX8,
CC2D1B, CC2D2A, CCAR1, CCAR2, CCDC102A, CCDC106, CCDC116, CCDC12, CCDC124, CCDC125, CCDC126, CCDC134, CCDC136, CCDC137, CCDC14, CCDC141, CCDC157, CCDC158, CCDC159, CCDC169, CCDC17, CCDC171, CCDC177, CCDC178, CCDC18,
CCDC180, CCDC186, CCDC190, CCDC25, CCDC27, CCDC28A, CCDC32, CCDC34, CCDC38, CCDC39, CCDC40, CCDC47, CCDC57, CCDC59, CCDC60, CCDC66, CCDC69, CCDC7, CCDC70, CCDC77, CCDC8, CCDC80, CCDC81, CCDC85B, CCDC86,
CCDC87, CCDC88C, CCDC9, CCDC90B, CCDC91, CCDC93, CCDC97, CCHCR1, CCIN, CCKBR, CCL17, CCL2, CCL21, CCL22, CCL3, CCM2, CCN1, CCN4, CCNA1, CCNA2, CCNB1, CCNC, CCND1, CCND2, CCND3,
CCNE1, CCNE2, CCNF, CCNG1, CCNG2, CCNH, CCNI, CCNJ, CCNK, CCNL1, CCNL2, CCNQ, CCNT1, CCNT2, CCP110, CCPG1, CCR10, CCR4, CCR6, CCR8, CCS, CCT2, CCT3, CCT4, CCT5,
CCT6A, CCT7, CCT8, CCZ1B, CD101, CD14, CD151, CD160, CD164, CD180, CD1D, CD200R1, CD207, CD22, CD24, CD248, CD27, CD2AP, CD2BP2, CD300E, CD300LD, CD320, CD37, CD40, CD44,
CD5, CD52, CD55, CD58, CD6, CD63, CD68, CD70, CD79B, CD81, CD82, CD8A, CD8B, CDA, CDADC1, CDC123, CDC14A, CDC14B, CDC20, CDC23, CDC25A, CDC26, CDC34, CDC37, CDC37L1,
CDC42BPB, CDC42EP1, CDC42SE1, CDC5L, CDC6, CDC7, CDC73, CDCA2, CDCA3, CDCA4, CDCA5, CDCA7, CDCA7L, CDCA8, CDH1, CDH11, CDH12, CDH13, CDH2, CDH23, CDH6, CDH8, CDHR2, CDHR3, CDHR5,
CDIN1, CDIP1, CDIPT, CDK1, CDK10, CDK11B, CDK12, CDK14, CDK16, CDK18, CDK19, CDK20, CDK2AP1, CDK2AP2, CDK4, CDK5R1, CDK5RAP1, CDK5RAP2, CDK5RAP3, CDK6, CDK7, CDK8, CDK9, CDKAL1, CDKL3,
CDKN1A, CDKN1C, CDKN2A, CDKN2C, CDKN2D, CDKN3, CDNF, CDON, CDPF1, CDRT15, CDRT4, CDS1, CDS2, CDT1, CDV3, CDX2, CDY1, CDYL, CEACAM16, CEBPA, CEBPG, CEBPZ, CELF1, CELF2, CELF4,
CELSR3, CEMIP, CENPA, CENPB, CENPC, CENPL, CENPM, CENPN, CENPO, CENPP, CENPQ, CENPS, CENPT, CENPU, CEP120, CEP15, CEP170, CEP250, CEP295, CEP295NL, CEP41, CEP57, CEP57L1, CEP63, CEP68,
CEP70, CEP78, CEP85, CEP85L, CEP89, CEP95, CERK, CERS2, CERS4, CERS5, CERS6, CERT1, CES5A, CETN3, CFAP119, CFAP161, CFAP184, CFAP298, CFAP418, CFAP44, CFAP68, CFAP69, CFAP74, CFAP91, CFAP96,
CFDP1, CFI, CFL1, CFLAR, CFP, CGAS, CGGBP1, CGRRF1, CH25H, CHAC1, CHAF1A, CHAMP1, CHCHD1, CHCHD10, CHCHD2, CHCHD3, CHCHD4, CHCHD5, CHCHD7, CHD1L, CHD2, CHD3, CHD9, CHEK1, CHEK2,
CHERP, CHFR, CHID1, CHIT1, CHKA, CHLSN, CHML, CHMP1B, CHMP5, CHMP6, CHN1, CHN2, CHODL, CHORDC1, CHPF, CHRAC1, CHRDL2, CHRM2, CHRM3, CHRM4, CHRM5, CHRNA1, CHRNA7, CHRNB1, CHRNB2,
CHRNB4, CHST10, CHST12, CHST15, CHST2, CHST8, CHST9, CHSY3, CHTF8, CHUK, CIAPIN1, CIART, CIB2, CIB4, CIC, CIDEA, CIDEB, CIDEC, CIITA, CILK1, CIMAP1D, CIMIP1, CINP, CIPC, CIRBP,
CISD1, CISH, CIT, CITED2, CIZ1, CKAP2, CKAP2L, CKB, CKMT1B, CKS1B, CKS2, CLASP1, CLASP2, CLCA1, CLCA4, CLCF1, CLCN2, CLCN3, CLCN4, CLCN6, CLCN7, CLDN11, CLDN18, CLDN23, CLDN4,
CLDN6, CLDN8, CLEC11A, CLEC16A, CLEC2D, CLEC3A, CLEC4D, CLEC5A, CLGN, CLIC4, CLINT1, CLIP1, CLIP4, CLK1, CLK2, CLK3, CLK4, CLN3, CLN5, CLN6, CLN8, CLNS1A, CLOCK, CLP1, CLPB,
CLPP, CLPTM1, CLPTM1L, CLRN3, CLSTN1, CLTA, CLTC, CLUH, CLVS2, CLYBL, CMAS, CMC2, CMIP, CMKLR1, CMPK1, CMSS1, CMTR1, CNBP, CNDP2, CNIH1, CNIH3, CNIH4, CNN1, CNN2, CNN3,
CNNM1, CNNM3, CNNM4, CNOT10, CNOT11, CNOT2, CNOT3, CNOT4, CNOT6, CNOT6L, CNOT8, CNOT9, CNPPD1, CNPY1, CNPY2, CNPY3, CNRIP1, CNST, CNTLN, CNTN1, CNTN2, CNTN4, CNTN6, CNTNAP1, CNTROB,
COA4, COA5, COA7, COA8, COBL, COG4, COG7, COG8, COIL, COL13A1, COL15A1, COL16A1, COL18A1, COL19A1, COL1A1, COL20A1, COL24A1, COL25A1, COL27A1, COL28A1, COL4A2, COL5A1, COL5A2, COL5A3, COL6A1,
COL9A1, COL9A2, COLEC12, COLGALT1, COLGALT2, COMMD1, COMMD10, COMMD2, COMTD1, COP1, COPE, COPG1, COPS2, COPS3, COPS4, COPS5, COPS6, COPS7A, COPS7B, COPS8, COQ10B, COQ2, COQ3, COQ4, COQ5,
COQ7, COQ8A, COQ8B, COQ9, CORO1A, CORO2A, CORO2B, CORO7, COTL1, COX10, COX11, COX16, COX17, COX18, COX20, COX4I1, COX5A, COX5B, COX6A1, COX6B1, COX6B2, COX6C, COX7A2L, COX7B, COX7C,
COX8A, COX8BP, COXFA4, COXFA4L2, COXFA4L3, CPA1, CPA4, CPE, CPEB1, CPEB4, CPLANE2, CPLX4, CPN1, CPN2, CPNE2, CPNE5, CPNE6, CPNE8, CPPED1, CPS1, CPSF1, CPSF2, CPSF3, CPSF4, CPSF4L,
CPT1C, CPVL, CPXM1, CPZ, CR1L, CRABP2, CRACDL, CRACR2B, CRADD, CRAT, CRB2, CRB3, CRCP, CREB1, CREB3L1, CREB3L2, CREB3L3, CREB5, CREBRF, CREBZF, CREG1, CRH, CRIP2, CRISP3, CRISPLD1,
CRISPLD2, CRKL, CRLF3, CRLS1, CROCC, CROT, CRPPA, CRTAP, CRTC1, CRTC2, CRY2, CRYBA1, CRYBB3, CRYBG1, CRYZ, CRYZL1, CSDC2, CSDE1, CSE1L, CSF2RBP1, CSK, CSMD3, CSN3, CSNK1A1, CSNK1A1L,
CSNK1D, CSNK1G2, CSNK1G3, CSNK2A1, CSNK2A2, CSNK2B, CSPG5, CSRNP1, CSRP2, CST3, CST7, CSTF1, CSTF2, CSTF3, CSTPP1, CTBP1, CTBP2, CTC1, CTCF, CTDNEP1, CTDP1, CTDSP1, CTDSP2, CTDSPL2, CTF1,
CTIF, CTNNA3, CTNNB1, CTNNBL1, CTNND2, CTNS, CTPS1, CTRL, CTSA, CTSD, CTSL, CTSZ, CTTNBP2NL, CTU1, CTU2, CTXN1, CUEDC1, CUEDC2, CUL1, CUL4A, CUL5, CUL7, CUTC, CUX1, CUX2,
CUZD1, CWC15, CWC25, CWC27, CWF19L1, CWF19L2, CX3CL1, CXCL11, CXCL12, CXCL9, CXCR2, CXCR4, CXXC1, CXXC5, CYB561A3, CYB561D2, CYB5B, CYB5D1, CYB5D2, CYB5R1, CYB5R4, CYB5R5, CYBA, CYC1, CYCS,
CYGB, CYLD, CYP20A1, CYP27A1, CYP27B1, CYP2C18, CYP2C8, CYP2F1, CYP39A1, CYP46A1, CYP51A1, CYP7B1, CYREN, CYSRT1, CYTH1, DAAM1, DAAM2, DAB1, DAB2, DACT2, DAD1, DAG1, DAGLA, DALRD3, DAO,
DAP, DAP3, DAPK2, DAPK3, DARS1, DARS2, DAXX, DAZAP1, DAZAP2, DBF4, DBI, DBNL, DBP, DBR1, DBT, DBX1, DBX2, DCAF10, DCAF11, DCAF12, DCAF13, DCAF17, DCAF4L1, DCAF5, DCAF7,
DCAF8, DCAKD, DCANP1, DCDC1, DCK, DCLK1, DCLRE1A, DCLRE1B, DCLRE1C, DCP1A, DCP1B, DCPH1, DCPS, DCST1, DCT, DCTD, DCTN4, DCTN5, DCTN6, DCTPP1, DCUN1D1, DCUN1D4, DCUN1D5, DCXR, DDAH1,
DDB1, DDB2, DDC, DDHD1, DDI1, DDI2, DDIAS, DDIT3, DDIT4, DDN, DDOST, DDRGK1, DDT, DDX1, DDX11, DDX17, DDX18, DDX19A, DDX19B, DDX20, DDX21, DDX23, DDX24, DDX25, DDX27,
DDX28, DDX31, DDX39A, DDX39B, DDX3X, DDX41, DDX42, DDX46, DDX49, DDX5, DDX50, DDX51, DDX54, DDX55, DDX56, DDX59, DEAF1, DECR2, DEDD, DEDD2, DEF6, DEF8, DEFB114, DEFB127, DEFB131A,
DEFB4A, DEGS1, DEK, DENND1A, DENND2D, DENND5B, DENND6B, DENR, DEPTOR, DERL2, DESI1, DESI2, DET1, DEUP1, DFFB, DGAT1, DGAT2, DGCR6, DGCR8, DGKA, DGKB, DGKD, DGKE, DGKG, DGKQ,
DHCR24, DHCR7, DHDDS, DHFR, DHODH, DHPS, DHRS1, DHRS12, DHRS13, DHRS7, DHRS7B, DHRS9, DHX15, DHX16, DHX29, DHX30, DHX33, DHX35, DHX36, DHX37, DHX38, DHX40, DHX58, DHX8, DHX9,
DIAPH1, DIAPH3, DICER1, DIDO1, DIMT1, DIO3, DIP, DIPK1A, DIPK1C, DIPK2A, DIRAS2, DIRAS3, DIRC1, DIS3, DIS3L, DIS3L2, DISP1, DIXDC1, DKC1, DLC1, DLD, DLEU1, DLEU2, DLG1, DLGAP3,
DLGAP4, DLK2, DLL1, DLST, DLX3, DLX4, DMAC1, DMAC2, DMKN, DMRT2, DMRT3, DMRTA2, DMTN, DNA2, DNAAF10, DNAAF19, DNAAF2, DNAAF3, DNAAF6, DNAAF9, DNAH14, DNAH8, DNAH9, DNAI1, DNAJA1,
DNAJA2, DNAJA3, DNAJB1, DNAJB12, DNAJB14, DNAJB4, DNAJB6, DNAJB9, DNAJC1, DNAJC10, DNAJC11, DNAJC14, DNAJC15, DNAJC16, DNAJC19, DNAJC2, DNAJC25, DNAJC27, DNAJC30, DNAJC5, DNAJC6, DNAJC7, DNAJC8, DNASE2, DND1,
DNER, DNLZ, DNM1L, DNM3, DNMT1, DNMT3A, DNMT3B, DNMT3L, DNPEP, DNTTIP1, DNTTIP2, DOCK1, DOCK2, DOCK4, DOCK5, DOCK7, DOCK8, DOCK8-AS1, DOCK9, DOHH, DOK2, DOK4, DOLK, DOLPP1, DOT1L,
DPAGT1, DPH1, DPH2, DPH3, DPH5, DPH6, DPH7, DPM1, DPM2, DPP3, DPP6, DPP7, DPPA5, DPY19L3, DPY30, DPYD, DPYS, DPYSL2, DPYSL5, DQX1, DR1, DRAP1, DRAXIN, DRC3, DRC5,
DRC8, DRC9, DRD1, DRD3, DRD4, DRD5, DRG1, DRG2, DRGX, DROSHA, DSCC1, DSCR8, DSE, DSN1, DSPP, DST, DSTN, DTD1, DTL, DTNA, DTNB, DTWD1, DTX1, DTYMK, DUOX2,
DUS1L, DUS2, DUS3L, DUS4L, DUSP10, DUSP12, DUSP16, DUSP18, DUSP26, DUSP28, DUSP4, DUSP6, DUSP7, DUSP9, DUT, DVL1, DVL2, DXO, DYM, DYNC1I2, DYNC1LI1, DYNC2H1, DYNC2I1, DYNC2I2, DYNC2LI1,
DYNLL1, DYNLRB2, DYNLT2B, DYNLT4, DYRK1B, DYRK2, DYRK3, DYSF, DZANK1, DZIP1, DZIP3, E2F1, E2F3, E2F4, E2F5, E2F7, E2F8, EAF1, EAF2, EAPP, EARS2, EBAG9, EBF1, EBF2, EBF3,
EBNA1BP2, EBP, EBPL, ECD, ECE2, ECHDC2, ECI1, ECRG4, ECSIT, ECT2, EDA2R, EDAR, EDC4, EDEM1, EDF1, EDIL3, EDRF1, EEA1, EED, EEF1A1, EEF1B2, EEF1D, EEF1E1, EEF1G, EEF2,
EEF2K, EEF2KMT, EEFSEC, EFCAB11, EFCAB14, EFCAB9, EFHB, EFL1, EFNA3, EFNB3, EFR3A, EFTUD2, EGFL7, EGLN2, EGLN3, EGR1, EHD1, EHD4, EHMT1, EHMT2, EID1, EIF1, EIF1AD, EIF1AX, EIF1AY,
EIF2A, EIF2AK1, EIF2AK3, EIF2AK4, EIF2B1, EIF2B2, EIF2B3, EIF2B4, EIF2B5, EIF2S1, EIF2S2, EIF2S3, EIF3A, EIF3B, EIF3C, EIF3D, EIF3E, EIF3F, EIF3H, EIF3I, EIF3J, EIF3K, EIF3L, EIF3M, EIF4A1,
EIF4A2, EIF4A3, EIF4B, EIF4E2, EIF4E3, EIF4EBP1, EIF4EBP2, EIF4ENIF1, EIF4G1, EIF4G2, EIF4G3, EIF5, EIF5A, EIF5B, EIF6, ELAC1, ELAC2, ELANE, ELAPOR2, ELAVL1, ELAVL2, ELAVL3, ELAVL4, ELF1, ELF2,
ELF3, ELFN1, ELK4, ELL, ELL2, ELL3, ELMO1, ELMO2, ELMO3, ELMOD1, ELMOD2, ELMOD3, ELN, ELOB, ELOC, ELOF1, ELOVL4, ELOVL5, ELOVL6, ELP1, ELP2, ELP4, ELP5, ELP6, EMB,
EMC1, EMC10, EMC4, EMC6, EMC7, EME1, EMG1, EMILIN1, EML2, EML5, EMP3, EMSY, EMX1, EMX2, EN1, EN2, ENAH, ENC1, ENDOD1, ENDOG, ENDOU, ENDOV, ENG, ENGASE, ENHO,
ENKD1, ENKUR, ENO1, ENO2, ENO3, ENO4, ENOPH1, ENOX1, ENPP1, ENSA, ENTPD4, ENTPD6, ENTPD7, ENTR1, ENTREP3, ENY2, EOMES, EP300, EP400, EP400P1, EPB41, EPB41L1, EPB41L4A, EPB41L5, EPB42,
EPC1, EPDR1, EPHA2, EPHA4, EPHA7, EPHB3, EPHB4, EPM2A, EPM2AIP1, EPN1, EPOP, EPPIN, EPRS1, EPS15L1, EPS8, EPS8L1, EPS8L2, EPX, EPYC, ERAL1, ERBB4, ERC1, ERC2, ERCC1, ERCC3,
ERCC4, ERCC5, ERCC6, ERCC6L2, ERCC8, ERG28, ERGIC1, ERGIC2, ERH, ERI1, ERI2, ERICH4, ERICH6, ERLIN1, ERLIN2, ERN1, ERN2, ERP29, ERP44, ERRFI1, ESCO2, ESD, ESF1, ESPL1, ESPN,
ESPNL, ESR2, ESRP1, ESRP2, ESRRA, ESRRB, ESYT2, ETAA1, ETF1, ETFB, ETFBKMT, ETFRF1, ETHE1, ETNK2, ETS1, ETS2, ETV1, ETV2, ETV4, ETV5, ETV6, EVA1B, EVC, EVC2, EVI5,
EVX1, EWSR1, EXO1, EXO5, EXOC2, EXOC3L1, EXOC7, EXOC8, EXOG, EXOSC1, EXOSC10, EXOSC2, EXOSC3, EXOSC4, EXOSC5, EXOSC6, EXOSC7, EXOSC8, EXT1, EXT2, EXTL2, EXTL3, EYA3, EZH1, EZH2,
EZR, F13B, F2, F2RL1, F2RL3, F3, F7, FAAH, FAAP20, FAAP24, FABP2, FABP3, FABP5, FABP9, FADS1, FADS2, FADS6, FAF1, FAF2, FAH, FAHD1, FAHD2A, FAM110B, FAM114A2, FAM117A,
FAM117B, FAM120C, FAM124B, FAM135A, FAM13B, FAM13C, FAM149B1, FAM162A, FAM162B, FAM163B, FAM167B, FAM171A1, FAM174A, FAM174C, FAM178B, FAM180A, FAM185A, FAM186B, FAM187B, FAM209B, FAM216A, FAM216B, FAM219B, FAM228B, FAM234A,
FAM241A, FAM32A, FAM3C, FAM3D, FAM50B, FAM53A, FAM53B, FAM74A1, FAM76B, FAM78A, FAM89A, FAM90A1, FAM91A1, FANCC, FANCD2OS, FANCI, FANCL, FANCM, FAR1, FARP1, FARP2, FARS2, FARSA, FARSB, FAS,
FASN, FASTKD1, FASTKD2, FASTKD3, FASTKD4, FASTKD5, FAU, FBF1, FBL, FBN1, FBP2, FBRSL1, FBXL12, FBXL13, FBXL14, FBXL15, FBXL18, FBXL19, FBXL22, FBXL3, FBXL5, FBXL6, FBXL8, FBXL9P, FBXO11,
FBXO15, FBXO22, FBXO27, FBXO28, FBXO3, FBXO31, FBXO33, FBXO42, FBXO43, FBXO46, FBXO48, FBXO5, FBXO6, FBXO7, FBXO8, FBXO9, FBXW11, FBXW12, FBXW2, FBXW5, FBXW7, FBXW8, FBXW9, FCF1, FCGR1A,
FCGRT, FCHSD1, FCN3, FCRLA, FCRLB, FDFT1, FDPS, FDX2, FDXACB1, FECH, FEM1A, FEM1B, FEM1C, FEN1, FER1L5, FERMT2, FERMT3, FERRY3, FEV, FEZF2, FGD1, FGD2, FGD3, FGD4, FGD5,
FGF18, FGF21, FGF22, FGF23, FGF3, FGF5, FGF7P6, FGF8, FGFBP3, FGFR1, FGFR1OP2, FGFR2, FGFRL1, FGR, FHIP1B, FHIP2A, FHIT, FHL3, FHOD3, FIBP, FICD, FIGN, FIGNL1, FIMP1, FIP1L1,
FIRRM, FITM1, FITM2, FIZ1, FJX1, FKBP10, FKBP11, FKBP1A, FKBP2, FKBP3, FKBP4, FKBP5, FKBP8, FKBP9, FKTN, FLAD1, FLCN, FLG2, FLI1, FLJ45079, FLNB, FLNC, FLRT2, FLRT3, FLT3,
FLVCR1, FLYWCH1, FMC1, FMN2, FMNL3, FMR1NB, FN1, FN3KRP, FNBP4, FNDC10, FNDC11, FNDC3A, FNDC3B, FNDC7, FNIP1, FNTB, FOCAD, FOLH1, FOLR2, FOS, FOSB, FOSL2, FOXA1, FOXC2, FOXD2,
FOXD3, FOXE3, FOXF2, FOXH1, FOXJ3, FOXK2, FOXL1, FOXN1, FOXN2, FOXN3, FOXO3, FOXP1, FOXP2, FOXP4, FOXQ1, FOXRED1, FOXRED2, FPGS, FPR1, FRA10AC1, FRAT1, FRAT2, FRMPD4, FRRS1, FRS3,
FRY, FRYL, FSAF1, FSCN1, FSD1L, FSHB, FSIP1, FST, FSTL4, FTCD, FTH1, FTL, FTO, FTSJ1, FTSJ3, FUBP1, FUBP3, FUNDC2, FURIN, FUS, FUT2, FUT4, FUT8, FUT9, FUZ,
FXN, FXR1, FXR2, FXYD4, FXYD5, FXYD6, FXYD7, FYRD1, FYTTD1, FZD2, FZD3, FZD5, FZD6, FZD7, FZD8, FZR1, G2E3, G3BP1, G3BP2, G6PC3, GAA, GAB4, GABARAP, GABARAPL1, GABARAPL2,
GABBR1, GABPA, GABPB1, GABPB2, GABRA2, GABRA5, GABRB2, GABRG1, GABRG2, GABRG3, GAD2, GADD45A, GADD45B, GADD45GIP1, GAL3ST2, GAL3ST4, GALK1, GALK2, GALNS, GALNT11, GALNT13, GALNT14, GALNT18, GALNT2, GALNT4,
GALNT5, GALNT6, GALNT7, GALNT9, GALNTL6, GALR1, GAMT, GANAB, GAP43, GAPDH, GAPT, GAR1, GAREM1, GARIN2, GARIN3, GARNL3, GARRE1, GARS1, GART, GAS1, GAS2, GAS2L1, GAS7, GATA2, GATA4,
GATA5, GATA6, GATAD2A, GATB, GATC, GATD1, GATD3, GATM, GBE1, GCAT, GCFC2, GCGR, GCK, GCLC, GCLM, GCNT1, GCNT2, GCSH, GDAP2, GDE1, GDF15, GDF3, GDF6, GDF9, GDI2,
GDNF, GDPD1, GDPD3, GEMIN4, GEMIN5, GEMIN6, GEMIN7, GET1, GET3, GET4, GFER, GFI1, GFM2, GFOD1, GFOD3P, GFPT1, GFPT2, GFRA2, GFUS, GGA2, GGCT, GGH, GGNBP2, GGT5, GGTA1P,
GHSR, GID4, GID8, GIGYF1, GIGYF2, GIMAP1, GIMAP5, GIN1, GINS2, GINS3, GINS4, GIPC1, GIPC2, GIPC3, GIT1, GIT2, GJA1, GJB2, GJB3, GJB4, GJB5, GJC1, GJC2, GLA, GLB1,
GLCCI1, GLDC, GLE1, GLI1, GLIPR1, GLIS2, GLMN, GLMP, GLOD4, GLP1R, GLRA3, GLRX2, GLRX5, GLS, GLS2, GLT1D1, GLT8D2, GLUD1, GLUL, GLYCTK, GLYR1, GMEB2, GMFB, GMFG, GMNN,
GMPPB, GMPR2, GMPS, GNA13, GNA14, GNAI3, GNAS, GNAT2, GNAZ, GNB1, GNB1L, GNB5, GNG12, GNG2, GNG3, GNG5, GNG7, GNG8, GNL1, GNL2, GNL3, GNL3L, GNLY, GNPAT, GNPDA2,
GNPNAT1, GNPTAB, GNS, GOLGA1, GOLGA3, GOLGA4, GOLGA5, GOLGA7, GOLIM4, GOLM2, GOLT1B, GOPC, GORASP1, GORASP2, GOSR1, GOT1, GOT2, GP1BB, GP2, GP5, GPAA1, GPALPP1, GPANK1, GPAT4, GPATCH11,
GPATCH2, GPATCH2L, GPATCH4, GPATCH8, GPBP1, GPBP1L1, GPC2, GPC3, GPC5, GPC6, GPCPD1, GPD1L, GPD2, GPHB5, GPHN, GPHRA, GPI, GPKOW, GPN1, GPN2, GPN3, GPNMB, GPR132, GPR135, GPR137C
